Organism: Homo sapiens
Source: Harmonizome dataset HPO Gene-Disease Associations
Set type: phenotype
Association: gene-phenotype associations by mapping disease genes to disease phenotypes
Measurement: association by data aggregation

Genes (25):
ABCB7, ENG, FECH, HBD, DNAJC19, ALAS2, PUS1, LCRB, ACVRL1, IRX5, PSMB8, HBG1, SMAD4, HBB, GDF2, SRD5A3, TMPRSS6, WIPF1, SMPD1, ATRX, HBA2, LPIN2, AGGF1, WAS, HBA1

Set: microcytic anemia
OMIM mapping confirmed by DO. [SN]. (Human Disease Ontology, DOID_11252)
Link: http://compbio.charite.de/hpoweb/showterm?id=HP:0001935
